GO term: regulated exocytosis
Species: Gallus gallus
Database: Gene Ontology annotations
Description: A process of exocytosis in which soluble proteins and other substances are initially stored in secretory vesicles for later release. It is found mainly in cells that are specialized for secreting products such as hormones, neurotransmitters, or digestive enzymes rapidly on demand.
Identifier: GO:0045055
Synonyms: regulated secretory pathway
Parent terms: is a exocytosis
Child terms with annotated genes: platelet degranulation (3); synaptic vesicle exocytosis (34); calcium-ion regulated exocytosis (17); leukocyte degranulation (9)
Aspect: biological process
Evidence codes: IBA biological aspect of ancestor; IEA electronic annotation

Genes annotated directly (2):
- RAB11FIP2 (RAB11 family interacting protein 2): involved in, IBA; IEA
- TMEM79 (transmembrane protein 79): involved in, IBA; IEA

Genes annotated directly: involved in, IEA (10):
- CRHBP (corticotropin releasing hormone binding protein)
- MYH10 (myosin, heavy chain 10, non-muscle)
- MYH9 (myosin, heavy chain 9, non-muscle)
- RAB10 (RAB10, member RAS oncogene family)
- RAB26 (RAB26, member RAS oncogene family)
- RAB31 (RAB31, member RAS oncogene family)
- RAB3A (RAB3A, member RAS oncogene family)
- STEAP2 (STEAP2 metalloreductase)
- STX1A (syntaxin 1A)
- TMED10 (transmembrane p24 trafficking protein 10)

Genes annotated directly: involved in, IBA (5):
RAB11AL, RAB11FIP1, RAB11FIP5, SYNGR1, SYNGR2

Further genes annotated to more specific terms (46):
- A0A8V0Y343
- A0A8V1AB59
- CADPS (calcium dependent secretion activator)
- CADPS2 (calcium dependent secretion activator 2)
- CHGA (chromogranin A)
- CLNK (cytokine dependent hematopoietic cell linker)
- CPLX1 (complexin 1)
- CPLX2 (complexin 2)
- CPLX3 (complexin 3)
- CPLX4 (complexin 4)
- DOC2B (double C2 domain beta)
- GNAI1 (G protein subunit alpha i1)
- GRP (gastrin releasing peptide)
- KIT (KIT proto-oncogene, receptor tyrosine kinase)
- LOC415414 (unc-13-like)
- LOC769223 (complexin-3-like)
- NR4A3 (nuclear receptor subfamily 4 group A member 3)
- OTOF (otoferlin)
- PLEK (pleckstrin)
- RIMS1 (regulating synaptic membrane exocytosis 1)
- RIMS2 (regulating synaptic membrane exocytosis 2)
- RIMS3 (regulating synaptic membrane exocytosis 3)
- RIMS4 (regulating synaptic membrane exocytosis 4)
- RPH3A (rabphilin 3A)
- RPH3AL (rabphilin 3A-like (without C2 domains))
- SDF4 (stromal cell derived factor 4)
- SLC18A2 (solute carrier family 18 member A2)
- SNAP25 (synaptosome associated protein 25)
- SNAP29 (synaptosome associated protein 29)
- STX11 (syntaxin 11)
- STX19 (syntaxin 19)
- STXBP1 (syntaxin binding protein 1)
- SV2A (synaptic vesicle glycoprotein 2A)
- SYK (spleen associated tyrosine kinase)
- SYN2 (synapsin II)
- SYT1 (synaptotagmin 1)
- SYT11 (synaptotagmin 11)
- SYT13 (synaptotagmin 13)
- SYT4 (synaptotagmin 4)
- SYT6 (synaptotagmin 6)
- SYT7 (synaptotagmin VII)
- SYT8 (synaptotagmin 8)
- SYT9 (synaptotagmin IX)
- TPH1 (tryptophan hydroxylase 1)
- UNC13A (unc-13 homolog A)
- VAMP7 (vesicle associated membrane protein 7)
